Transferrin receptor protein 1 (TFRC)
Therapeutic Target Database, clinical trial target

Gene: TFRC
Synonyms: Trfr; TfR1; TfR; TR protein; T9; P90; CD71 antigen; CD71
Class: Peptidase
Function: Endosomal acidification leads to iron release. The apotransferrin-receptor complex is then recycled to the cell surface with a return to neutral pH and the concomitant loss of affinity of apotransferrin for its receptor. Transferrin receptor is necessary for development of erythrocytes and the nervous system. A second ligand, the heditary hemochromatosis protein HFE, competes for binding with transferrin for an overlapping C-terminal binding site. Positively regulates T and B cell proliferation through iron uptake. Cellular uptake of iron occurs via receptor-mediated endocytosis of ligand-occupied transferrin receptor into specialized endosomes.

Drugs by highest clinical status
Phase 1/2: CX2029
Phase 1: ABBV-CX-2029
